GO0048599 oocyte development
Mus musculus, miEAA, miRWalk GO mature

microRNAs (18):
- mmu-miR-15a-5p
- mmu-miR-16-5p
- mmu-miR-181a-1-3p
- mmu-miR-181a-5p
- mmu-miR-195a-5p
- mmu-miR-19b-3p
- mmu-miR-200a-3p
- mmu-miR-210-3p
- mmu-miR-301b-3p
- mmu-miR-30e-5p
- mmu-miR-324-3p
- mmu-miR-340-5p
- mmu-miR-34a-5p
- mmu-miR-34c-5p
- mmu-miR-449a-5p
- mmu-miR-497a-5p
- mmu-miR-503-5p
- mmu-miR-9-5p
